Organism: Xenopus tropicalis
Source: Gene Ontology annotations
Aspect: biological process
Evidence codes: IBA biological aspect of ancestor; IEA electronic annotation

Genes annotated directly: acts upstream of or within, IEA | involved in, IBA (8):
- adcy4 (adenylate cyclase 4)
- adcy5 (adenylate cyclase 5)
- adcy9 (adenylate cyclase 9)
- adcy1 (adenylate cyclase 1 (brain))
- adcy6 (adenylate cyclase 6)
- adcy8 (adenylate cyclase 8 (brain))
- dnajc27 (DnaJ heat shock protein family (Hsp40) member C27)
- adcy7 (adenylate cyclase 7)

GO term: cAMP biosynthetic process
The chemical reactions and pathways resulting in the formation of the nucleotide cAMP (cyclic AMP, adenosine 3',5'-cyclophosphate).
Identifier: GO:0006171
Synonyms: 3',5' cAMP biosynthesis; 3',5' cAMP biosynthetic process; 3',5'-cAMP biosynthesis; 3',5'-cAMP biosynthetic process; adenosine 3',5'-cyclophosphate biosynthesis; adenosine 3',5'-cyclophosphate biosynthetic process
Parent terms: is a purine ribonucleotide biosynthetic process; is a cyclic nucleotide biosynthetic process; is a cAMP metabolic process
